Organism: Sus scrofa
Source: Gene Ontology annotations
Aspect: biological process
Evidence codes: IEA electronic annotation

Genes annotated directly (2):
- RELA (RELA proto-oncogene, NF-kB subunit): involved in, IEA
- NFKB1 (nuclear factor kappa B subunit 1): involved in, IEA

Further genes annotated to more specific terms (33):
- APLN (apelin)
- ATOH8 (atonal bHLH transcription factor 8)
- BMP2 (bone morphogenetic protein 2)
- EGR1 (early growth response 1)
- ETS1 (ETS proto-oncogene 1, transcription factor)
- FOSL1 (FOS like 1, AP-1 transcription factor subunit)
- FOXO3 (forkhead box O3)
- GATA3 (GATA binding protein 3)
- GATA4 (GATA binding protein 4)
- HIF1A (hypoxia inducible factor 1 subunit alpha)
- IL10 (interleukin 10)
- IL6 (interleukin 6)
- JUN (Jun proto-oncogene, AP-1 transcription factor subunit)
- MRTFB (myocardin related transcription factor B)
- MYC (MYC proto-oncogene, bHLH transcription factor)
- MYOCD (myocardin)
- NGFR (nerve growth factor receptor)
- NOTCH2 (notch receptor 2)
- NOTCH3 (notch receptor 3)
- NR3C1 (nuclear receptor subfamily 3 group C member 1)
- PDGFB (platelet derived growth factor subunit B)
- PNPT1 (polyribonucleotide nucleotidyltransferase 1)
- PRL (prolactin)
- SMAD4 (SMAD family member 4)
- SMAD6 (SMAD family member 6)
- SMARCA4 (SWI/SNF related, matrix associated, actin dependent regulator of chromatin, subfamily a, member 4)
- SREBF1 (sterol regulatory element binding transcription factor 1)
- SREBF2 (sterol regulatory element binding transcription factor 2)
- SRF (serum response factor)
- TERT (telomerase reverse transcriptase)
- TGFB1 (transforming growth factor beta 1)
- WT1 (WT1 transcription factor)
- ZSWIM8 (zinc finger SWIM-type containing 8)

GO term: positive regulation of miRNA metabolic process
Any process that activates or increases the frequency, rate or extent of miRNA metabolic process.
Identifier: GO:2000630
Synonyms: positive regulation of microRNA metabolic process
Parent terms: is a positive regulation of RNA metabolic process; is a regulation of miRNA metabolic process
Regulates: positively regulates miRNA metabolic process
Child terms with annotated genes: positive regulation of miRNA transcription (32); positive regulation of miRNA catabolic process (2)
